microRNA set: GO0060750 epithelial cell proliferation involved in mammary gland duct elongation
Species: Mus musculus
Database: miEAA, miRWalk GO mature

microRNAs (1):
- mmu-miR-146a-5p
